IL2RB (Homo sapiens): relations recorded in curated interaction databases

IL2RB interacts with ACTA1 (BioGRID) [PMID 20816854]; CISH (BioGRID/HPRD) [PMID 10514520]; DUSP3 (IntAct) [PMID 31585087]; ECM1 (BioGRID) [PMID 21217760]; EIF3B (HPRD) [PMID 7693677]; FYN (HPRD) [PMID 8483935]; GRB2 (BioGRID/HPRD) [PMID 10602027]; HGS (BioGRID) [PMID 18445679, 21362618]; HNF4A (BIND) [PMID 14988562]; IL15 (IntAct/DIP/HPRD) [PMID 8026467, 10903799, 23104097, 25416956]; IL15RA (IntAct/HPRD) [PMID 7641685, 23104097]; IL2 (BIND/IntAct/DIP/HPRD) [PMID 2201821, 2303462, 2467293, 3080037, 3095922, 3116143 and 15 more]; IL2RA (IntAct/DIP/HPRD) [PMID 3116143, 8006584, 11886175, 16477002]; IL2RG (IntAct/DIP/BioGRID/HPRD) [PMID 7514277, 8006584, 8183373, 10903799, 11851401, 11886175 and 4 more]; JAK1 (BIND/DIP/BioGRID/HPRD) [PMID 7568005, 7973657, 7973658, 7973659, 8041779, 9553136 and 3 more]; JAK2 (BioGRID) [PMID 9553136]; JAK3 (BioGRID/HPRD) [PMID 7532397, 7693677, 7973659, 8022486, 9553136, 10825200 and 1 more]; LCK (BioGRID/HPRD) [PMID 1460037, 2047859, 7499846, 8260646, 8440263, 10214954 and 1 more]; LYN (HPRD) [PMID 1557373]; MCM2 (BioGRID) [PMID 25963833]; MTDH (BioGRID) [PMID 22199357]; NEDD4 (BioGRID) [PMID 19615332]; PIK3R1 (BioGRID/HPRD) [PMID 1713578, 7509794, 9660791, 9774657]; PTPN1 (IntAct) [PMID 31585087]; PTPN6 (HPRD) [PMID 9520455].
IL2RB interacts with RACK1 (BIND/BioGRID/HPRD) [PMID 12960323]; RAF1 (HPRD) [PMID 1639773]; SHB (IntAct/BioGRID/HPRD) [PMID 12200137]; SHC1 (BioGRID/HPRD) [PMID 7499411, 8294403, 8643566, 8700888, 10602027]; SOCS1 (BioGRID/HPRD) [PMID 11133764, 29674694, 29991678]; SOCS3 (BioGRID/HPRD) [PMID 10373548]; STAT1 (BioGRID/HPRD) [PMID 10602027]; STAT3 (BioGRID/HPRD) [PMID 10602027]; STAT5A (IntAct/BioGRID/HPRD) [PMID 8631883, 10602027, 20816854]; STAT5B (IntAct/BioGRID/HPRD) [PMID 8631883, 10602027]; SYK (HPRD) [PMID 7600304]; TRIP13 (IntAct/BioGRID) [PMID 32296183]; TUBA1A (BioGRID) [PMID 20816854].
IL2RB is in a complex with IL2 (CORUM) [PMID 2303462]; IL2RA (CORUM) [PMID 2303462, 15561601, 16868550].